Congenital amegakaryocytic thrombocytopenia
Homo sapiens, Enrichr library Rare Diseases AutoRIF Gene Lists

Set type: genes associated with a disease
Resource: https://amp.pharm.mssm.edu/geneshot/

Genes (48):
- GATA2 (GATA binding protein 2)
- BMP4 (bone morphogenetic protein 4)
- TG (thyroglobulin)
- ITGB3 (integrin subunit beta 3)
- SRP72 (signal recognition particle 72)
- HOXA11 (homeobox A11)
- CD34 (CD34 molecule)
- BCR (BCR activator of RhoGEF and GTPase)
- PTPN11 (protein tyrosine phosphatase non-receptor type 11)
- HP (haptoglobin)
- CEBPA (CCAAT enhancer binding protein alpha)
- MECOM (MDS1 and EVI1 complex locus)
- AMT (aminomethyltransferase)
- MYB (MYB proto-oncogene, transcription factor)
- TPO (thyroid peroxidase)
- DDIT3 (DNA damage inducible transcript 3)
- RUNX1 (RUNX family transcription factor 1)
- LIF (LIF interleukin 6 family cytokine)
- CSF3R (colony stimulating factor 3 receptor)
- SCT (secretin)
- TUBB1 (tubulin beta 1 class VI)
- BMF (Bcl2 modifying factor)
- PCM1 (pericentriolar material 1)
- MPL (MPL proto-oncogene, thrombopoietin receptor)
- BCL2L1 (BCL2 like 1)
- CYCS (cytochrome c, somatic)
- JAK1 (Janus kinase 1)
- GATA1 (GATA binding protein 1)
- SBDS (SBDS ribosome maturation factor)
- MYH9 (myosin heavy chain 9)
- JAK3 (Janus kinase 3)
- HIF1A (hypoxia inducible factor 1 subunit alpha)
- KIT (KIT proto-oncogene, receptor tyrosine kinase)
- FLI1 (Fli-1 proto-oncogene, ETS transcription factor)
- POLE (DNA polymerase epsilon, catalytic subunit)
- THPO (thrombopoietin)
- FANCD2 (FA complementation group D2)
- EP300 (EP300 lysine acetyltransferase)
- ETV6 (ETS variant transcription factor 6)
- SMAD1 (SMAD family member 1)
- JAK2 (Janus kinase 2)
- ITGA2 (integrin subunit alpha 2)
- FLNA (filamin A)
- ANKRD26 (ankyrin repeat domain 26)
- TERT (telomerase reverse transcriptase)
- ABCG8 (ATP binding cassette subfamily G member 8)
- ABCG5 (ATP binding cassette subfamily G member 5)
- BMPR1A (bone morphogenetic protein receptor type 1A)
